# PMC7452054-mmc1.docx-9-BHLHA9 BHLHA9

Organism: Homo sapiens
Source: Enrichr library Rummagene transcription factors
Set type: gene sets mined from supplementary tables of open-access papers
Resource: https://rummagene.com/

Genes (16):
DNAJA4, PTGES3L, LMNB1, HSP90AA4P, NAALAD2, GMPS, TLN1, DOCK9, NDRG1, DHRS13, HSP90AA1, ALPI, ALPP, LONP1, ALPG, CNN3

Study: PMC7452054
